polyamine oxidase activity
Canis lupus familiaris, Gene Ontology annotations

Catalysis of the oxidative degradation or interconversion of polyamines.

Identifier: GO:0046592
Parent terms: is a oxidoreductase activity, acting on the CH-NH group of donors, oxygen as acceptor
Child terms with annotated genes: spermine oxidase activity (1); N(1)-acetylpolyamine oxidase activity (1)
Aspect: molecular function
Evidence codes: IBA biological aspect of ancestor; IEA electronic annotation

Genes annotated directly (2):
- PAOX (polyamine oxidase): enables, IEA
- SMOX (spermine oxidase): enables, IBA; IEA
